microRNA set: negative regulation of translation in response to oxidative stress (GO:0032938)
Species: Mus musculus
Database: miEAA, GO Annotations indirect mature

microRNAs (2):
mmu-miR-124-3p mmu-miR-24-3p
